mitotic spindle microtubule
Macaca mulatta, Gene Ontology annotations

Any microtubule that is part of a mitotic spindle; anchored at one spindle pole.

Identifier: GO:1990498
Parent terms: is a spindle microtubule; part of mitotic spindle
Aspect: cellular component
Evidence codes: IBA biological aspect of ancestor; IEA electronic annotation

Genes annotated directly (2):
- HAUS2 (HAUS augmin like complex subunit 2): is active in, IBA | located in, IEA
- HAUS6 (HAUS augmin like complex subunit 6): is active in, IBA | located in, IEA

Genes annotated directly: located in, IEA (12):
HAUS8 CEP295 HNRNPU SKA1 MAPRE1 MAP1S EML3 CLTC HAUS4 HAUS1 HAUS5 HAUS7
